# RANKL

Organism: Homo sapiens
Source: NetPath, Enrichment Map gene sets

Genes (18):
ATP6V1E1, CHUK, MAP3K7, MAPK14, MAPK8, NFKB1, NFKB2, REL, SPI1, SQSTM1, TAB1, TNFRSF11B, TNFSF11, TRAF1, TRAF2, TRAF3, TRAF5, TRAF6
